Disease: autosomal dominant nonsyndromic hearing loss 50
Species: Homo sapiens
Database: GenCC gene-disease validity submissions
Identifier: MONDO:0013114

Genes (1):
- MIR96 (microRNA 96): strong (autosomal dominant, Labcorp Genetics (formerly Invitae)) PMID:192144 PMID:14757864; moderate (autosomal dominant, G2P); moderate (autosomal dominant, PanelApp Australia) PMID:19363479 PMID:29325119
